Relations of Homo sapiens PPP1R14A in curated interaction databases, through Pathway Commons

PPP1R14A interacts with APP (BioGRID) [PMID 21832049]; CSNK1A1 (IntAct/BioGRID/HPRD) [PMID 12062430, 15003508]; CSNK1D (BioGRID/HPRD) [PMID 15003508]; CSNK1E (BioGRID/HPRD) [PMID 15003508]; CSNK1G1 (BioGRID/HPRD) [PMID 15003508]; CSNK1G2 (BioGRID/HPRD) [PMID 15003508]; CSNK1G3 (BioGRID/HPRD) [PMID 15003508]; DAPK1 (IntAct/BioGRID) [PMID 29513927]; DDX39A (BioGRID) [PMID 32393512]; MYC (BioGRID) [PMID 35013218]; PRKCA (BioGRID/HPRD) [PMID 15003508]; PRKCE (BioGRID/HPRD) [PMID 15003508]; PRKCG (HPRD) [PMID 15003508]; PRKCH (BioGRID) [PMID 15003508]; PRKCZ (BioGRID/HPRD) [PMID 15003508]; PRKD1 (BioGRID/HPRD) [PMID 15003508]; PRMT5 (BioGRID) [PMID 33961781]; PRNP (IntAct/BioGRID) [PMID 18482256]; RIOK1 (BioGRID) [PMID 33961781]; WDR77 (BioGRID) [PMID 33961781]; YWHAZ (BioGRID) [PMID 15003508].